RNA splicing via transesterification reactions
Homo sapiens, miEAA, miRPathDB GO Biological process mature

microRNAs (27):
hsa-miR-548ac hsa-miR-34a-5p hsa-miR-324-5p hsa-miR-378c hsa-miR-342-5p hsa-miR-877-3p hsa-miR-92a-3p hsa-miR-378b hsa-miR-423-3p hsa-miR-149-5p hsa-miR-877-5p hsa-miR-4664-5p hsa-miR-324-3p hsa-miR-1-3p hsa-miR-186-5p hsa-miR-1296-5p hsa-miR-193b-3p hsa-let-7b-5p hsa-miR-422a hsa-miR-615-3p hsa-miR-18a-3p hsa-miR-649 hsa-miR-378a-3p hsa-miR-376a-2-5p hsa-miR-548n
hsa-miR-16-5p hsa-miR-484
